dactolisib
Homo sapiens, Harmonizome dataset CTD Gene-Chemical Interactions

An imidazoquinoline that is 3-methyl-2-oxo-2,3-dihydro-1H-imidazo[4,5-c]quinoline substituted at position 1 by a 4-(1-cyanoisopropyl)phenyl group and at position 8 by a quinolin-3-yl group. A dual PI3K/mTOR inhibitor used in cancer treatment. (Chemical Entities of Biological Interest Ontology, CHEBI_71952)

Link: http://ctdbase.org/detail.go?type=chem&acc=C531198
Set type: chemical
Association: gene-chemical associations by manual literature curation
Measurement: association by literature curation

Genes (18):
- PTEN (phosphatase and tensin homolog)
- MAPK1 (mitogen-activated protein kinase 1)
- CCND1 (cyclin D1)
- BIRC5 (baculoviral IAP repeat containing 5)
- CASP3 (caspase 3)
- STK39 (serine/threonine kinase 39)
- CDKN1A (cyclin dependent kinase inhibitor 1A)
- OXSR1 (oxidative stress responsive kinase 1)
- SQSTM1 (sequestosome 1)
- AKT1 (AKT serine/threonine kinase 1)
- RB1 (RB transcriptional corepressor 1)
- RPS6 (ribosomal protein S6)
- MAPK3 (mitogen-activated protein kinase 3)
- EIF4EBP1 (eukaryotic translation initiation factor 4E binding protein 1)
- MAP1LC3A (microtubule associated protein 1 light chain 3 alpha)
- PARP1 (poly(ADP-ribose) polymerase 1)
- SLC12A3 (solute carrier family 12 member 3)
- RPS6KB1 (ribosomal protein S6 kinase B1)
